IkappaB kinase activity
Homo sapiens, Gene Ontology annotations

Catalysis of the reaction: ATP + IkappaB protein = ADP + IkappaB phosphoprotein.

Identifier: GO:0008384
Parent terms: is a protein serine/threonine kinase activity
Aspect: molecular function
Evidence codes: IDA direct assay; IEA electronic annotation; TAS traceable author statement

Genes annotated directly (3):
- CHUK (component of inhibitor of nuclear factor kappa B kinase complex): enables, TAS PMID:18626576; IDA (has input NFKBIA) PMID:9244310; IDA (has input NFKBIA) PMID:9252186; TAS PMID:9252186; 2 more
- IKBKB (inhibitor of nuclear factor kappa B kinase subunit beta): enables, TAS (has input NFKBIA; directly negatively regulates protein sequestering activity) PMID:11297557; TAS PMID:18626576; IDA (has input NFKBIA) PMID:9346484; TAS; 1 more
- IKBKE (inhibitor of nuclear factor kappa B kinase subunit epsilon): enables, IDA (has input NFKBIA; part of positive regulation of canonical NF-kappaB signal transduction) PMID:10882136; IEA

Complexes and other annotated entities (1):
- IkappaB kinase complex: enables, IDA PMID:20434986
